Organism: Homo sapiens
Source: Probes & Drugs

Targets (5):
- MAPK1 (mitogen-activated protein kinase 1): biochemical pActivity 4.4
- HIF1A (hypoxia inducible factor 1 subunit alpha): biochemical pActivity 5.6
- DRD4 (dopamine receptor D4): biochemical pActivity 6.82
- LMNA (lamin A/C): biochemical pActivity 5.35
- PTPN11 (protein tyrosine phosphatase non-receptor type 11): biochemical pActivity 6.5

Compound: OXIBENDAZOLE
